# carboxylic acid biosynthetic process

Organism: Danio rerio
Source: Gene Ontology annotations
Aspect: biological process
Evidence codes: IEA electronic annotation

The chemical reactions and pathways resulting in the formation of carboxylic acids, any organic acid containing one or more carboxyl (-COOH) groups.

Genes annotated directly (1):
- mthfd1l (methylenetetrahydrofolate dehydrogenase (NADP+ dependent) 1 like): involved in, IEA

Further genes annotated to more specific terms (77):
abhd2a abhd2b acaca acacb aclyb acsbg1 acsbg2 acsf3 aldh18a1 alox5ap asah2 asns ass1 cbr4 cbsb cth cyp39a1 cyp7a1 cyp7a1b dpydb elovl1b elovl2 elovl6 elovl7a elovl8b
fads2 fasn fasn2 gad1a gad2 gad3 gamt gatm ggt5a glulc got1l1 haao hacd1 hacd2 hacd3 hacd4 hsd17b12a hsd17b12b kmo kynu lias lpl2a lplb ltc4s mcat
mthfr mtrr nags ndufab1b oat olah otc oxsm park7 phgdh pks1 pnpo prxl2b ptges ptgis ptgs1 pycr1a pycr1b pycr3 rgn scd scdb selenol sephs1 sephs3
tecrb tecrl2a

Identifier: GO:0046394
Synonyms: carboxylic acid anabolism; carboxylic acid biosynthesis; carboxylic acid formation; carboxylic acid synthesis
Parent terms: is a carboxylic acid metabolic process; is a small molecule biosynthetic process
Child terms with annotated genes: sulfur amino acid biosynthetic process (4); serine family amino acid biosynthetic process (4); L-ascorbic acid biosynthetic process (1); dicarboxylic acid biosynthetic process (6); icosanoid biosynthetic process (8); monocarboxylic acid biosynthetic process (47); proteinogenic amino acid biosynthetic process (19); non-proteinogenic amino acid biosynthetic process (6)
